Gene list: PMC10042141-Table 1.XLSX-Control Vs WT-DOWN-id
Species: Homo sapiens
Database: Enrichr library Rummagene signatures
Study: PMC10042141
Set type: gene sets mined from supplementary tables of open-access papers
Resource: https://rummagene.com/

Labelled down (62):
- MMRN2 (multimerin 2)
- BSN (bassoon presynaptic cytomatrix protein)
- LGI2 (leucine rich repeat LGI family member 2)
- BSPRY (B-box and SPRY domain containing)
- SHROOM2 (shroom family member 2)
- TSPAN2 (tetraspanin 2)
- LHX9 (LIM homeobox 9)
- CLIP3 (CAP-Gly domain containing linker protein 3)
- GABRA4 (gamma-aminobutyric acid type A receptor subunit alpha4)
- ADAMTSL2 (ADAMTS like 2)
- BDNF (brain derived neurotrophic factor)
- FCGBP (Fc gamma binding protein)
- EFNA2 (ephrin A2)
- RAX (retina and anterior neural fold homeobox)
- PLEKHG1 (pleckstrin homology and RhoGEF domain containing G1)
- RIN2 (Ras and Rab interactor 2)
- NALF2 (NALCN channel auxiliary factor 2)
- ROBO2 (roundabout guidance receptor 2)
- ITGA11 (integrin subunit alpha 11)
- ZNF385B (zinc finger protein 385B)
- MTUS2 (microtubule associated scaffold protein 2)
- CILP (cartilage intermediate layer protein)
- PDK4 (pyruvate dehydrogenase kinase 4)
- CAMKV (CaM kinase like vesicle associated)
- OXTR (oxytocin receptor)
- ADSS1 (adenylosuccinate synthase 1)
- HEY2 (hes related family bHLH transcription factor with YRPW motif 2)
- MANSC1 (MANSC domain containing 1)
- CMKLR1 (chemerin chemokine-like receptor 1)
- FCGR3B (Fc gamma receptor IIIb)
- LRRIQ3 (leucine rich repeats and IQ motif containing 3)
- RHBDL1 (rhomboid like 1)
- KLHL14 (kelch like family member 14)
- DNLZ (DNL-type zinc finger)
- MPEG1 (macrophage expressed 1)
- KLF4 (KLF transcription factor 4)
- GALR1 (galanin receptor 1)
- EFNB3 (ephrin B3)
- ATP8B1 (ATPase phospholipid transporting 8B1)
- CTXN1 (cortexin 1)
- PCDHGA12 (protocadherin gamma subfamily A, 12)
- S100A2 (S100 calcium binding protein A2)
- CX3CR1 (C-X3-C motif chemokine receptor 1)
- BNIPL (BCL2 interacting protein like)
- SYN1 (synapsin I)
- DLX2 (distal-less homeobox 2)
- GDF7 (growth differentiation factor 7)
- CHGB (chromogranin B)
- MYORG (myogenesis regulating glycosidase)
- JUP (junction plakoglobin)
- NEUROG3 (neurogenin 3)
- FCGR3A (Fc gamma receptor IIIa)
- EMILIN3 (elastin microfibril interfacer 3)
- PLCH2 (phospholipase C eta 2)
- GPT (glutamic--pyruvic transaminase)
- TLR4 (toll like receptor 4)
- CHRM3 (cholinergic receptor muscarinic 3)
- LOXL4 (lysyl oxidase like 4)
- LRIG3 (leucine rich repeats and immunoglobulin like domains 3)
- CDH22 (cadherin 22)
- KCNIP1 (potassium voltage-gated channel interacting protein 1)
- C1QB (complement C1q B chain)
